allergic conjunctivitis
Drosophila melanogaster, Alliance of Genome Resources disease annotations

A chronic conjunctivitis that is an inflammation of the conjunctiva involing red, itchy, and watery eyes a resulting from an exposure to an allergen or an irritant.

Identifier: DOID:11204
Synonyms: Allergic Conjunctivitides; Atopic Conjunctivitides; Atopic Conjunctivitis
Parent terms: is a chronic conjunctivitis; is a Immediate Hypersensitivity
Evidence codes: IEA electronic annotation

Associated genes (8):
- Src64B (Src oncogene at 64B): implicated via orthology, IEA based on Lck (Rno)
- Muc11A (Mucin 11A): marker via orthology, IEA based on MUC1 (Hsa)
- Tehao (tehao): marker via orthology, IEA based on TLR4 (Hsa)
- Hml (Hemolectin): marker via orthology, IEA based on MUC2 (Hsa)
- Tl (Toll): marker via orthology, IEA based on TLR4 (Hsa)
- Src42A (Src oncogene at 42A): implicated via orthology, IEA based on Lck (Rno)
- Muc12Ea (Mucin 12Ea): marker via orthology, IEA based on MUC1 (Hsa)
- CG14507 (uncharacterized protein): marker via orthology, IEA based on PLA2G2A (Hsa)
